ATOH1 (Homo sapiens): relations recorded in MSigDB transcription factor motif sets

ATOH1 has its expression controlled by AHR; ATP12A; CDC5L; CEBPA; ESR1; FOXA1; FOXD3; FOXJ1; FOXO4; FOXQ1; HMX1; LEF1; MECOM; MEF2A; PAX4; PCBP1; POU2F1; POU3F2; RELA; STAT5A.